# Increased total monocyte count

Organism: Homo sapiens
Source: Human Phenotype Ontology gene annotations

Abnormal increase of absolute number of monocytes in the blood, per microlitre, compared to a reference range for a given sex and age-group.

Genes with this phenotype in their diseases (18):
- COPZ1 (coat protein complex I subunit zeta 1): severe congenital neutropenia 12 (OMIM:621439, 1/1)
- SRP19 (signal recognition particle 19): Autosomal dominant severe congenital neutropenia (ORPHA:486, frequent)
- G6PC3 (glucose-6-phosphatase catalytic subunit 3): autosomal recessive severe congenital neutropenia due to G6PC3 deficiency (OMIM:612541)
- ELANE (elastase, neutrophil expressed): Autosomal dominant severe congenital neutropenia (ORPHA:486, frequent); severe congenital neutropenia 1 (OMIM:202700)
- NRAS (NRAS proto-oncogene, GTPase): autoimmune lymphoproliferative syndrome type 4 (OMIM:614470)
- GFI1 (growth factor independent 1 transcriptional repressor): Autosomal dominant severe congenital neutropenia (ORPHA:486, frequent); neutropenia, severe congenital, 2, autosomal dominant (OMIM:613107)
- TCIRG1 (T cell immune regulator 1, ATPase H+ transporting V0 subunit a3): Autosomal dominant severe congenital neutropenia (ORPHA:486, frequent)
- TAFAZZIN (tafazzin, phospholipid-lysophospholipid transacylase): Barth syndrome (ORPHA:111, frequent)
- SEC61A1 (SEC61 translocon subunit alpha 1): severe congenital neutropenia 11 (OMIM:620674, 1/1)
- SRP68 (signal recognition particle 68): neutropenia, severe congenital, 10, autosomal recessive (OMIM:620534, 1/1)
- OTULIN (OTU deubiquitinase with linear linkage specificity): autoinflammation, panniculitis, and dermatosis syndrome, autosomal dominant (OMIM:621030, 1/1)
- CLPB (ClpB family mitochondrial disaggregase): Autosomal dominant severe congenital neutropenia (ORPHA:486, frequent)
- IKBKB (inhibitor of nuclear factor kappa B kinase subunit beta): severe combined immunodeficiency due to IKK2 deficiency (OMIM:615592, 2/4)
- PIK3CD (phosphatidylinositol-4,5-bisphosphate 3-kinase catalytic subunit delta): immunodeficiency 14b, autosomal recessive (OMIM:619281, 1/1)
- ARPC5 (actin related protein 2/3 complex subunit 5): immunodeficiency 113 with autoimmunity and autoinflammation (OMIM:620565, 2/2)
- ZNFX1 (zinc finger NFX1-type containing 1): immunodeficiency 91 and hyperinflammation (OMIM:619644, 3/4)
- TMEM63B (transmembrane protein 63B): developmental and epileptic encephalopathy 118 (OMIM:621250, 1/1)
- DDX41 (DEAD-box helicase 41): DDX41-related hematologic malignancy predisposition syndrome (OMIM:616871)

Identifier: HP:0012311
Synonyms: High blood monocyte number; Monocytosis
Parent terms: is a Abnormal monocyte count
